# regulation of G1/S transition of mitotic cell cycle (GO:2000045)

Organism: Mus musculus
Source: miEAA, GO Annotations indirect mature

microRNAs (150):
- mmu-let-7b-5p
- mmu-miR-105
- mmu-miR-10a-5p
- mmu-miR-10b-5p
- mmu-miR-1187
- mmu-miR-1192
- mmu-miR-1198-5p
- mmu-miR-122-5p
- mmu-miR-124-3p
- mmu-miR-125a-5p
- mmu-miR-128-3p
- mmu-miR-129-1-3p
- mmu-miR-129-2-3p
- mmu-miR-129-5p
- mmu-miR-136-5p
- mmu-miR-139-5p
- mmu-miR-142a-3p
- mmu-miR-149-5p
- mmu-miR-150-5p
- mmu-miR-155-5p
- mmu-miR-15a-5p
- mmu-miR-16-5p
- mmu-miR-17-5p
- mmu-miR-181a-5p
- mmu-miR-181b-5p
- mmu-miR-181c-5p
- mmu-miR-181d-5p
- mmu-miR-185-5p
- mmu-miR-186-5p
- mmu-miR-188-3p
- mmu-miR-1896
- mmu-miR-1897-5p
- mmu-miR-195a-5p
- mmu-miR-19b-3p
- mmu-miR-1a-3p
- mmu-miR-1b-5p
- mmu-miR-200a-3p
- mmu-miR-200b-3p
- mmu-miR-206-3p
- mmu-miR-208a-3p
- mmu-miR-208b-3p
- mmu-miR-211-5p
- mmu-miR-212-5p
- mmu-miR-221-3p
- mmu-miR-222-3p
- mmu-miR-223-3p
- mmu-miR-26a-5p
- mmu-miR-290a-5p
- mmu-miR-291a-3p
- mmu-miR-291b-3p
- mmu-miR-292a-5p
- mmu-miR-294-3p
- mmu-miR-295-3p
- mmu-miR-297a-5p
- mmu-miR-297b-3p
- mmu-miR-298-5p
- mmu-miR-301b-3p
- mmu-miR-302a-3p
- mmu-miR-302d-3p
- mmu-miR-3057-3p
- mmu-miR-3064-5p
- mmu-miR-3071-5p
- mmu-miR-3082-5p
- mmu-miR-3085-3p
- mmu-miR-3087-3p
- mmu-miR-30e-5p
- mmu-miR-3103-3p
- mmu-miR-320-3p
- mmu-miR-324-3p
- mmu-miR-329-3p
- mmu-miR-33-5p
- mmu-miR-331-3p
- mmu-miR-335-3p
- mmu-miR-338-3p
- mmu-miR-339-5p
- mmu-miR-340-5p
- mmu-miR-342-3p
- mmu-miR-344d-3p
- mmu-miR-344e-3p
- mmu-miR-344f-3p
- mmu-miR-346-5p
- mmu-miR-3470b
- mmu-miR-3473a
- mmu-miR-34a-5p
- mmu-miR-34b-5p
- mmu-miR-362-3p
- mmu-miR-362-5p
- mmu-miR-377-3p
- mmu-miR-381-3p
- mmu-miR-410-3p
- mmu-miR-425-5p
- mmu-miR-449a-5p
- mmu-miR-466a-3p
- mmu-miR-466a-5p
- mmu-miR-466b-3p
- mmu-miR-466c-3p
- mmu-miR-466d-3p
- mmu-miR-466d-5p
- mmu-miR-466e-3p
- mmu-miR-466e-5p
- mmu-miR-466f-3p
- mmu-miR-466i-3p
- mmu-miR-466i-5p
- mmu-miR-466k
- mmu-miR-466l-3p
- mmu-miR-466l-5p
- mmu-miR-466m-3p
- mmu-miR-466n-3p
- mmu-miR-466o-3p
- mmu-miR-466p-3p
- mmu-miR-466p-5p
- mmu-miR-467b-5p
- mmu-miR-467e-5p
- mmu-miR-467f
- mmu-miR-467g
- mmu-miR-467h
- mmu-miR-495-3p
- mmu-miR-499-5p
- mmu-miR-503-5p
- mmu-miR-511-3p
- mmu-miR-5110
- mmu-miR-5113
- mmu-miR-5127
- mmu-miR-5135
- mmu-miR-539-3p
- mmu-miR-540-3p
- mmu-miR-541-5p
- mmu-miR-543-3p
- mmu-miR-546
- mmu-miR-615-5p
- mmu-miR-669f-3p
- mmu-miR-669m-3p
- mmu-miR-690
- mmu-miR-691
- mmu-miR-692
- mmu-miR-6951-3p
- mmu-miR-703
- mmu-miR-706
- mmu-miR-709
- mmu-miR-7116-3p
- mmu-miR-717
- mmu-miR-743a-3p
- mmu-miR-743b-3p
- mmu-miR-758-3p
- mmu-miR-759
- mmu-miR-760-3p
- mmu-miR-7650-3p
- mmu-miR-7b-5p
- mmu-miR-882
- mmu-miR-9-5p
